# alpha thalassemia

Organism: Caenorhabditis elegans
Source: Alliance of Genome Resources disease annotations
Evidence codes: IEA electronic annotation

A thalassemia involving the genes HBA1and HBA2 hemoglobin genes.

Associated genes (3):
- glb-34 (Globin domain-containing protein): implicated via orthology, IEA based on HBA1 (Hsa), HBA2 (Hsa), HBB (Hsa); IEA based on HBA2 (Hsa) | marker via orthology, IEA based on HBA1 (Hsa), HBA2 (Hsa)
- glb-14 (Globin domain-containing protein): marker via orthology, IEA based on HBA1 (Hsa), HBA2 (Hsa) | implicated via orthology, IEA based on HBA2 (Hsa); IEA based on HBA1 (Hsa), HBA2 (Hsa), HBB (Hsa)
- gpx-3 (Glutathione peroxidase 3): implicated via orthology, IEA based on GPX1 (Hsa)

Further genes annotated to more specific terms (4):
- vab-1 (Ephrin receptor 1)
- xnp-1 (Transcriptional regulator ATRX homolog)
- pezo-1 (Piezo-type mechanosensitive ion channel component 1)
- dhcr-7 (7-dehydrocholesterol reductase)

Identifier: DOID:1099
Synonyms: alpha thalassaemia; alpha-thalassemia and related diseases; alpha-Thalassemias; A-Thalassemia
Parent terms: is a thalassemia
Child terms with annotated genes: alpha thalassemia-X-linked intellectual disability syndrome (1); hemoglobin H disease (2); alpha-thalassemia myelodysplasia syndrome (1); Hydrops Fetalis (3)
